DPS complex
Homo sapiens, Enrichr library Jensen COMPARTMENTS

Set type: proteins located in a subcellular compartment
Resource: http://compartments.jensenlab.org/

Genes (71):
- GAD2 (glutamate decarboxylase 2)
- POLM (DNA polymerase mu)
- HPX (hemopexin)
- GGT2P (gamma-glutamyltransferase 2, pseudogene)
- GNAS (GNAS complex locus)
- TXNDC9 (thioredoxin domain containing 9)
- TPO (thyroid peroxidase)
- GHR (growth hormone receptor)
- SLC39A14 (solute carrier family 39 member 14)
- P4HTM (prolyl 4-hydroxylase, transmembrane)
- SLC11A2 (solute carrier family 11 member 2)
- SLC40A1 (solute carrier family 40 member 1)
- CPA3 (carboxypeptidase A3)
- SPAG17 (sperm associated antigen 17)
- OGG1 (8-oxoguanine DNA glycosylase)
- XYLB (xylulokinase)
- TCOF1 (treacle ribosome biogenesis factor 1)
- GGT1 (gamma-glutamyltransferase 1)
- FDFT1 (farnesyl-diphosphate farnesyltransferase 1)
- PPP1R14A (protein phosphatase 1 regulatory inhibitor subunit 14A)
- COQ8A (coenzyme Q8A)
- PHF12 (PHD finger protein 12)
- RAD51 (RAD51 recombinase)
- GLI3 (GLI family zinc finger 3)
- OLIG2 (oligodendrocyte transcription factor 2)
- DNAI1 (dynein axonemal intermediate chain 1)
- SRPX2 (sushi repeat containing protein X-linked 2)
- AAAS (aladin WD repeat nucleoporin)
- CORT (cortistatin)
- BTRC (beta-transducin repeat containing E3 ubiquitin protein ligase)
- SLAMF1 (signaling lymphocytic activation molecule family member 1)
- ASPH (aspartate beta-hydroxylase)
- RRAGA (Ras related GTP binding A)
- APEX1 (apurinic/apyrimidinic endodeoxyribonuclease 1)
- SPIN1 (spindlin 1)
- SOSTDC1 (sclerostin domain containing 1)
- CP (ceruloplasmin)
- CAT (catalase)
- CIPC (CLOCK interacting pacemaker)
- IMMT (inner membrane mitochondrial protein)
- FTH1 (ferritin heavy chain 1)
- COQ8B (coenzyme Q8B)
- GH1 (growth hormone 1)
- KARS1 (lysyl-tRNA synthetase 1)
- CNTN3 (contactin 3)
- DERA (deoxyribose-phosphate aldolase)
- HTRA1 (HtrA serine peptidase 1)
- ADAM2 (ADAM metallopeptidase domain 2)
- IL16 (interleukin 16)
- SLC3A2 (solute carrier family 3 member 2)
- PSEN1 (presenilin 1)
- STX2 (syntaxin 2)
- TIMM8A (translocase of inner mitochondrial membrane 8A)
- WNT10A (Wnt family member 10A)
- HSPD1 (heat shock protein family D (Hsp60) member 1)
- NBEAL2 (neurobeachin like 2)
- STX1A (syntaxin 1A)
- MRS2 (magnesium transporter MRS2)
- SERPINB5 (serpin family B member 5)
- ACER3 (alkaline ceramidase 3)
- CPA4 (carboxypeptidase A4)
- IRF6 (interferon regulatory factor 6)
- REXO1L1P (REXO1 like 1, pseudogene)
- CDSN (corneodesmosin)
- PDSS1 (decaprenyl diphosphate synthase subunit 1)
- ITGA2 (integrin subunit alpha 2)
- HSPE1 (heat shock protein family E (Hsp10) member 1)
- LRP5 (LDL receptor related protein 5)
- PATJ (PATJ crumbs cell polarity complex component)
- DPT (dermatopontin)
- HNMT (histamine N-methyltransferase)
